Organism: Sus scrofa
Source: Gene Ontology annotations
Aspect: molecular function
Evidence codes: IEA electronic annotation

Genes annotated directly (1):
- ALKBH3: enables, IEA

Further genes annotated to more specific terms (91):
- A0A287A468
- A0A287AC28
- A0A287B214
- A0A8W4FPJ7
- ADI1
- ADO
- ALKBH1
- ALKBH2
- ALKBH4 (alkB homolog 4, lysine demethylase)
- ALKBH5 (alkB homolog 5, RNA demethylase)
- ALKBH6 (alkB homolog 6)
- ALKBH7 (alkB homolog 7)
- ALKBH8 (alkB homolog 8, tRNA methyltransferase)
- ALOX12 (arachidonate 12-lipoxygenase, 12S type)
- ALOX12B (arachidonate 12-lipoxygenase, 12R type)
- ALOX15 (arachidonate 15-lipoxygenase)
- ALOX15B (arachidonate 15-lipoxygenase type B)
- ALOX5 (arachidonate 5-lipoxygenase)
- ALOXE3 (arachidonate lipoxygenase 3)
- ASPH (aspartate beta-hydroxylase)
- BBOX1 (gamma-butyrobetaine hydroxylase 1)
- BCO1 (beta-carotene oxygenase 1)
- BCO2 (beta-carotene oxygenase 2)
- CDO1
- EGLN1 (egl-9 family hypoxia inducible factor 1)
- EGLN3 (egl-9 family hypoxia inducible factor 3)
- ETHE1
- FTO
- HAAO (3-hydroxyanthranilate 3,4-dioxygenase)
- HGD (homogentisate 1,2-dioxygenase)
- HIF1AN (hypoxia inducible factor 1 subunit alpha inhibitor)
- HPD
- HPDL
- HR (HR lysine demethylase and nuclear receptor corepressor)
- HSPBAP1 (HSPB1 associated protein 1)
- I3L6E6
- I3LDQ8
- IDO1 (indoleamine 2,3-dioxygenase 1)
- IDO2 (indoleamine 2,3-dioxygenase 2)
- JMJD4 (jumonji domain containing 4)
- JMJD6 (jumonji domain containing 6, arginine demethylase and lysine hydroxylase)
- JMJD7 (jumonji domain containing 7)
- KDM1A (lysine demethylase 1A)
- KDM2A (lysine demethylase 2A)
- KDM3A (lysine demethylase 3A)
- KDM3B (lysine demethylase 3B)
- KDM4A (lysine demethylase 4A)
- KDM4B (lysine demethylase 4B)
- KDM4C (lysine demethylase 4C)
- KDM5A (lysine demethylase 5A)
- KDM5B (lysine demethylase 5B)
- KDM5C (lysine demethylase 5C)
- KDM5D
- KDM6A (lysine demethylase 6A)
- KDM6B (lysine demethylase 6B)
- KDM7A (lysine demethylase 7A)
- KDM8 (lysine demethylase 8)
- METTL3 (methyltransferase 3, N6-adenosine-methyltransferase complex catalytic subunit)
- METTL4 (methyltransferase 4, N6-adenosine)
- OGFOD1 (2-oxoglutarate and iron dependent oxygenase domain containing 1)
- OGFOD2 (2-oxoglutarate and iron dependent oxygenase domain containing 2)
- OGFOD3 (2-oxoglutarate and iron dependent oxygenase domain containing 3)
- P3H1 (prolyl 3-hydroxylase 1)
- P3H2 (prolyl 3-hydroxylase 2)
- P3H3 (prolyl 3-hydroxylase 3)
- P4HA1 (prolyl 4-hydroxylase subunit alpha 1)
- P4HA2 (prolyl 4-hydroxylase subunit alpha 2)
- P4HA3 (prolyl 4-hydroxylase subunit alpha 3)
- P4HB (prolyl 4-hydroxylase subunit beta)
- P4HTM (prolyl 4-hydroxylase, transmembrane)
- PHF2 (PHD finger protein 2)
- PHF8 (PHD finger protein 8)
- PHYH (phytanoyl-CoA 2-hydroxylase)
- PIR (pirin)
- PLOD1 (procollagen-lysine,2-oxoglutarate 5-dioxygenase 1)
- PLOD2 (procollagen-lysine,2-oxoglutarate 5-dioxygenase 2)
- PLOD3 (procollagen-lysine,2-oxoglutarate 5-dioxygenase 3)
- PTGS1 (prostaglandin-endoperoxide synthase 1)
- PTGS2 (prostaglandin-endoperoxide synthase 2)
- RAB4B (RAB4B, member RAS oncogene family)
- RAD23A (RAD23 homolog A, nucleotide excision repair protein)
- RAD23B (RAD23 homolog B, nucleotide excision repair protein)
- RIOX1 (ribosomal oxygenase 1)
- RIOX2 (ribosomal oxygenase 2)
- RPE65 (retinoid isomerohydrolase RPE65)
- RSBN1 (round spermatid basic protein 1)
- TDO2 (tryptophan 2,3-dioxygenase)
- TET1
- TET3
- TMLHE (trimethyllysine hydroxylase, epsilon)
- TYW5 (tRNA-yW synthesizing protein 5)

GO term: dioxygenase activity
Catalysis of the incorporation of both atoms of molecular oxygen (O2) into the substrate.
Identifier: GO:0051213
Parent terms: is a oxidoreductase activity
Child terms with annotated genes: oxidoreductase activity, acting on single donors with incorporation of molecular oxygen, incorporation of two atoms of oxygen (23); 2-oxoglutarate-dependent dioxygenase activity (69)
